Nfyc
Mus musculus, miEAA, TransmiR Transcription factors precursor

microRNAs (58):
mmu-mir-6236 mmu-mir-30e mmu-mir-6345 mmu-mir-935 mmu-mir-12199 mmu-mir-3572 mmu-mir-130a mmu-mir-22 mmu-mir-1982 mmu-mir-33 mmu-mir-6965 mmu-mir-7084 mmu-mir-6992 mmu-mir-6915 mmu-mir-339 mmu-mir-3062 mmu-mir-709 mmu-mir-128-1 mmu-mir-677 mmu-mir-3069 mmu-mir-429 mmu-mir-7089 mmu-mir-6960 mmu-mir-130b mmu-mir-5133
mmu-mir-6943 mmu-mir-30c-1 mmu-mir-6902 mmu-mir-101c mmu-mir-6403 mmu-mir-5113 mmu-mir-1291 mmu-mir-3098 mmu-mir-6987 mmu-mir-6910 mmu-mir-200b mmu-mir-6402 mmu-mir-5134 mmu-mir-301b mmu-mir-7017 mmu-mir-148b mmu-mir-7073 mmu-mir-301a mmu-mir-12185 mmu-mir-6988 mmu-mir-3473d mmu-mir-6914 mmu-mir-8114 mmu-mir-3101 mmu-mir-3971
mmu-mir-185 mmu-mir-3104 mmu-mir-7082 mmu-mir-7048 mmu-mir-1192 mmu-mir-1894 mmu-mir-7237 mmu-mir-200a
